hemidesmosome
Homo sapiens, Harmonizome dataset COMPARTMENTS Curated Protein Localization Evidence Scores

A cell-substrate junction that forms a point of contact between the basal surface of epithelial cells and the basal lamina. Morphologically resembles desmosomes; attached to intermediate filaments. (Gene Ontology, GO_0030056)

Set type: cellular component
Association: protein-cellular component associations by integrating evidence from manual literature curation
Measurement: association by literature curation

Genes (8):
- ITGB4 (integrin subunit beta 4)
- DST (dystonin)
- COL17A1 (collagen type XVII alpha 1 chain)
- PLEC (plectin)
- ERBIN (erbb2 interacting protein)
- ITGA6 (integrin subunit alpha 6)
- ITGB1 (integrin subunit beta 1)
- ACTR3 (actin related protein 3)
